Kinase: PRKD1 (protein kinase D1)
Species: Homo sapiens
Database: KEA3, HIPPIE library
Content: binding partners from HIPPIE

Interacting proteins (50):
ABL1, ADAP1, AKAP13, BAD, BTK, C1QBP, CDH1, COPS5, COPS7A, CSN2, EGFR, EPAS1, FUCA1, GAN, HDAC5, HDAC7, HNRNPL, HSCB, HSP90AA1, HSP90AB1, HSPB1, IBTK, IGF1R, JUN, KIDINS220,
MAPK13, MAPK8, MAPK9, MARK2, MT2A, NHERF2, NOS1, PKM, PLCG1, PLCG2, PPP1R14A, PRKCE, PRKCH, PRKD1, SIX2, SNAI1, SPRY2, SRC, SYK, TFAP2A, TP53, USP28, YAP1, YWHAQ, YWHAZ
